# ZAPRINAST

Organism: Homo sapiens
Source: DGIdb

Targets (12):
- USP2 (ubiquitin specific peptidase 2): DTC
- EHMT2 (euchromatic histone lysine methyltransferase 2): DTC
- ALDH1A1 (aldehyde dehydrogenase 1 family member A1): DTC
- MPC1L (mitochondrial pyruvate carrier 1 like): inhibitor; GuideToPharmacology
- MPC2 (mitochondrial pyruvate carrier 2): inhibitor; GuideToPharmacology
- HIF1A (hypoxia inducible factor 1 subunit alpha): DTC
- ALOX15 (arachidonate 15-lipoxygenase): DTC
- GPR35 (G protein-coupled receptor 35): agonist; DTC, GuideToPharmacology
- PDE5A (phosphodiesterase 5A): inhibitor; GuideToPharmacology
- HPGD (15-hydroxyprostaglandin dehydrogenase): DTC
- CYP1A2 (cytochrome P450 family 1 subfamily A member 2): DTC
- PDE9A (phosphodiesterase 9A): inhibitor; GuideToPharmacology
